Set: TE-10
Species: Homo sapiens
Database: Enrichr library DepMap WG CRISPR Screens Sanger CellLines 2019
Set type: genes whose CRISPR knockout reduces the fitness of a cancer cell line
Resource: https://depmap.org/

Genes (320):
CSTF1, MED8, ZNHIT6, USP46, ZNF593, VN1R1, TMEM161B, ALG13, ANXA3, FERMT3, MRPL41, MMGT1, CIAO2A, IL36B, RBAK, ZNF222, FIS1, ATP5PD, PPP2CA, UTP23, CTDNEP1, FAM220A, CFAP47, IQCB1, NUP35,
HNRNPM, RNASET2, YEATS4, RAD52, FTSJ3, MEIG1, TYK2, GOT2, RBM18, RAB6A, CEP70, STXBP3, SLC30A9, STX4, ZNF91, PCDHA8, KCTD9, CHORDC1, ERGIC2, CAB39, LUC7L2, RAD9B, COCH, TACC3, SCAP,
RALGPS1, LRRC28, CCR4, SPINT4, GPBP1L1, ATP5MJ, TOMM20, RFC1, CAMLG, NSMCE4A, PIK3R3, ZNF354A, GALK2, ING3, POLR2M, ICE2, ELMOD1, IFI44L, HIKESHI, EXOSC1, RAB10, TTC19, ABHD17B, EEF1G, ATF7IP,
EEF2KMT, PNPLA8, DNLZ, SRSF5, MCMDC2, LILRA6, NEMP2, RANBP2, DEFB129, THG1L, PSG2, LPA, TIMM23, PPP2R1B, TYMS, VDAC2, S100A10, KPTN, GSTM2, DDX3X, MAGED4B, DMAC2, NDUFV1, MBD3L3, KRT1,
NOP2, CCDC82, RGS13, TUBG2, UBA5, MRPL39, UQCRQ, H2AC19, ARB2A, EYS, ZNF585B, ACLY, AKR1C2, COX19, UGT1A8, ZNF705G, PPP3CB, C14orf39, MRPL23, PSMC5, KDM1A, H2AC7, TSLIG3B, PRR14L, PRKRIP1,
GTF2H2, TNP1, GYPE, PHGR1, SKAP2, RNASEK, UBA3, USP30, COA5, THAP2, CD302, NAE1, ZNF823, EMC7, PARP11, NDUFS2, ARAP2, MIX23, ZNF705D, CENPT, SNIP1, FAM133A, GTF2H4, EMC1, NSMCE3,
SLITRK2, RPL39L, PRKAG2, ANTXR1, MRPL48, CRIPT, ZNF564, ANKMY2, MRPS18C, KRTAP5-3, NUCKS1, CCDC73, AASDHPPT, HSBP1L1, NOP9, MRPL45, GTSE1, METTL17, ISCA2, UBE2D2, HNRNPA2B1, ZNF484, CRIP3, SUGT1, MCPH1,
VPS41, PRKAG1, TXNL1, CEP126, TAMM41, TPRKB, AGR3, MAP2K4, SLFN12L, BOLA3, NARS2, MAJIN, S100A9, UVRAG, MPHOSPH6, VN1R2, IFNA21, RPL29, SLC25A40, COPS3, RAD18, IMMT, ZNF425, RARS2, MRPS5,
MRPS11, ADAR, NCKAP5L, OCIAD1, ARHGAP11B, ERLN, NSMCE1, TFAM, ODF2L, ZNF69, HACD4, SAT2, SURF6, TINAG, NDUFAF6, MGAT4A, MCL1, MROH9, DNAJA1, KRTAP19-6, RCOR1, TMEM41B, LLPH, MRPL11, MAP1LC3B,
BARD1, PLA2G10, NUP42, CCDC152, KPNA4, PPIL1, DPP4, GFPT1, COX7C, SEC14L1, TCEAL9, CCNDBP1, ERVV-2, GET3, KRTAP5-7, IFNA4, TSEN54, ISCA1, PALM2AKAP2, BST1, NDUFS5, NCOR1, ZNF267, NUCB2, MRPL32,
CACNG3, VGLL3, NDUFB6, KLF16, FAR2, MRPL54, FAM133B, NFU1, WDR46, SRPRB, LIG4, ACAP2, PNISR, HYAL4, SUCLA2, NDUFAF5, VPS50, SPANXN4, NSMCE2, PFDN4, MAGEC1, BNIP3, SOX2, RBM28, DEFB125,
SNTA1, NRDC, RAP1GDS1, IPO7, SNX1, ZNF175, NSFL1C, FDPS, BORA, YIPF4, MRPL16, HCCS, PANK1, RNF180, KRTAP1-3, LAGE3, ATP5F1C, LTF, PPP2R2A, EFNB2, PRPF39, RAB18, PDGFC, DEFB4A, TIMM17A,
CCDC148, ZNF404, IFT88, ATP5MGL, FAM9B, SPINK14, MORN2, DDX17, ELP2, SLC4A7, PFDN1, UQCRB, COMMD3, MBTPS1, UGT1A5, RNF24, VNN2, NOC4L, ARL1, SEC22A
